hsa-miR-542-3p
Homo sapiens, DIANA-TarBase v9

Targets supported by Chimeric fragments (3):
ZMAT5, MBD6, EXOC8

Targets supported by Chimeric fragments, HITS-CLIP, PAR-CLIP (1):
- PCNA (proliferating cell nuclear antigen)

Targets supported by HITS-CLIP (914):
ABCA2, ACAT1, ACER2, ACP2, ACSL4, ACTN2, ACTR3B, ADAM10, ADAM9, ADAMTS19, ADCY2, ADD3, ADGRA1, ADGRA3, ADNP2, ADORA2B, ADSS2, AFF4, AGO4, AGPS, AHCY, AHI1, AK1, AKAP11, AKAP9,
AKIP1, AKIRIN1, ALDH1A3, ALDOA, ALDOC, ALG8, AMMECR1L, ANAPC16, ANAPC4, ANGEL2, ANGPT2, ANK2, ANK3, ANKFY1, ANKRD17, ANKRD28, ANKRD50, ANO10, AP1G1, AP3M1, AP3M2, APBB3, APC2, ARF3, ARFGEF1,
ARFGEF3, ARHGAP1, ARHGAP17, ARHGAP23, ARHGAP32, ARHGEF12, ARID1B, ARL5B, ARMC8, ASXL1, ATF6, ATF7IP, ATL2, ATP11B, ATP2A3, ATP2B4, ATP5PF, ATP6V1A, ATP6V1B2, ATP6V1C1, ATP8B4, ATPAF1, ATRNL1, ATRX, ATXN1,
ATXN7L1, AXIN1, B3GALT1, B4GALT3, BACE1, BACH1, BAZ2B, BBX, BCAS1, BCL2, BCL7A, BCL9L, BIRC2, BIRC6, BLTP1, BLVRA, BLVRB, BMERB1, BMPR2, BRK1, BRPF1, BRPF3, BRSK1, BSG, BTAF1,
BTBD3, BTF3L4, CAD, CADPS, CALHM2, CALU, CAMSAP1, CAPRIN1, CASK, CBX1, CBX5, CCDC77, CCNH, CCT2, CCT5, CDC23, CDC25A, CDC42EP4, CDC6, CDH2, CDK12, CDKN1A, CELF1, CELF4, CELF5,
CEP15, CEP162, CEP170, CEP170B, CERS2, CES4A, CFAP20, CFL2, CHIC1, CHMP7, CHRM3, CHSY3, CIPC, CKAP5, CLEC16A, CLIP3, CLIP4, CLP1, CMIP, CNKSR2, CNNM4, CNOT1, CNOT6, CNOT6L, CNTN4,
CNTNAP5, COBL, COL12A1, COL14A1, COL4A4, COMT, COPB1, COPS2, CPA2, CPAP, CPM, CRTC1, CRYBG1, CRYBG3, CRYZL1, CSDE1, CSMD1, CSPG5, CSRNP3, CTBS, CTCF, CTDSP2, CTPS1, CTTN, CTTNBP2NL,
CUL5, CUL7, CYB5R1, DAB2IP, DCAF1, DCP1A, DCTN4, DDX46, DDX6, DEF8, DENND4C, DEPTOR, DGCR2, DHCR24, DHX16, DHX36, DHX57, DHX9, DIAPH1, DICER1, DIP2A, DISP2, DLG1, DLST, DMXL1,
DNA2, DNAJA4, DNAJB9, DNAJC6, DNM1, DNM1L, DOCK4, DPP10, DPP8, DPYSL5, DSG2, DST, DYNC1I2, DYRK1A, DZIP3, EEF2KMT, EFHC1, EFNA5, EGLN1, EGR1, EHD3, EIF2S2, EIF2S3, EIF3D, EIF3G,
EIF4EBP2, EIF4G3, ELAPOR2, ELF2, ELL2, ELOVL5, ELOVL7, ELP5, ENC1, ENOX1, ENSG00000197991, ENSG00000228144, ENSG00000255330, ENSG00000262526, ENSG00000272410, ENSG00000273167, ENSG00000273217, ENSG00000282034, ENSG00000283761, ENSG00000283782, ENSG00000285130, ENSG00000285245, ENSG00000285816, ENSG00000285827, ENSG00000285932,
ENSG00000287856, ENSG00000288564, ENSG00000289282, EPB41L1, EPHA4, EPHB4, ERCC4, ERCC6, EVI5, EXD2, EXOC5, FAM124A, FAM133B, FAM135B, FAM13B, FAM171A1, FAM234B, FARP1, FASN, FAT1, FAT3, FAT4, FBXL14, FBXL17, FBXL20,
FBXO28, FBXO4, FBXO45, FBXO9, FEM1C, FER, FERMT2, FGD4, FGF13, FHL1, FLNB, FMR1, FNBP1L, FOSL2, FOXO3, FREM2, FRMD6, FST, FUT9, FUZ, FZD4, FZD5, FZD6, FZD7, GABARAP,
GABBR1, GABRA4, GABRB3, GALNT10, GALNT6, GAP43, GAPVD1, GARS1, GAS7, GATA6, GATAD2B, GBE1, GBF1, GFM1, GFM2, GIGYF2, GINM1, GLOD4, GNPAT, GNPTAB, GOLGB1, GOLT1B, GOT2, GPALPP1, GPBP1L1,
GPR107, GPR12, GPR39, GPRIN1, GREB1, GRHL2, GRIA4, GRIN2A, GRIN2B, GRM1, GRSF1, GTF2H1, GTF2H3, GUF1, GUSB, H2BC26, H2BC8, H4C2, H4C8, HCFC1, HCN1, HELLS, HELZ, HIF1A, HIF1AN,
HIGD2A, HIPK1, HIPK3, HIVEP1, HK1, HLTF, HMCN1, HMX3, HNRNPA3, HNRNPH3, HS3ST5, HSPA13, HSPA4, HSPA4L, HSPD1, HYCC2, IDH1, IGIP, IGSF3, IKZF5, IL6ST, ILRUN, INSIG2, INTS5, INTS6,
IP6K1, IPO9, IQGAP1, IRF2BP2, IRGQ, ISCA1, ITGB2, ITPRID2, ITSN1, KANK1, KAT6B, KBTBD2, KBTBD6, KCNA1, KCNC2, KCNJ3, KCTD9, KDM3A, KDM6A, KHDRBS2, KIAA0408, KIAA1549L, KIAA1958, KIF22, KIRREL1,
KLF3, KLF6, KLHL13, KLHL5, KLHL7, KLHL9, KMT2C, KPNA5, LAMC1, LAMTOR3, LANCL1, LAPTM4B, LEO1, LIG4, LLGL2, LMO4, LOC112694756, LONP2, LONRF2, LPCAT2, LPP, LRBA, LRP1, LRP1B, LRP4,
LRP6, LSM11, LTBP4, LUC7L3, MACF1, MACO1, MACROH2A1, MAFK, MAGI1, MAIP1, MAN1A1, MAOA, MAP1B, MAP2, MAP4K2, MAPK3, MAPRE2, MARCHF5, MARCHF7, MAST1, MATR3, MAZ, MBOAT1, MCM3, MCM3AP,
MDN1, MECOM, MED15, MEF2A, MEF2C, MEGF9, METTL3, MFSD6, MILR1, MLLT3, MMS22L, MNT, MON2, MORC2, MORC3, MOSMO, MPDZ, MRGBP, MRPL35, MRPL39, MRPL51, MTX3, MYCBP2, MYH10, MYH9,
MYO5A, MYO6, NACA, NALCN, NALF1, NAV1, NBEA, NCAM2, NCAPG2, NCK1, NCOR1, NCOR2, NDRG3, NDUFB10, NDUFS1, NEDD1, NELL1, NF1, NFIA, NFX1, NFXL1, NFYA, NIF3L1, NIPAL3, NLGN1,
NLN, NOA1, NRDC, NRGN, NRP2, NRXN2, NRXN3, NTHL1, NTN4, NUMB, NUP98, NUSAP1, NVL, NXPH1, OARD1, OCLN, OGT, ONECUT2, OSBPL11, OSBPL6, OTUB2, PACS1, PADI2, PAK1, PANK3,
PARP4, PATL1, PCBP3, PCDH19, PCDH20, PCDH8, PCDHA1, PCDHA10, PCDHA11, PCDHA12, PCDHA13, PCDHA2, PCDHA3, PCDHA4, PCDHA5, PCDHA6, PCDHA7, PCDHA8, PCDHA9, PCDHAC1, PCDHAC2, PCLO, PDCD11, PDHA1, PDIA6,
PDLIM1, PDSS2, PDZD7, PEAK1, PFKM, PFN1, PGK1, PGM1, PHC2, PHC3, PHIP, PHLDB1, PHTF1, PHTF2, PHYHIPL, PIAS3, PIK3CB, PIK3R1, PIP4K2B, PIP4K2C, PITPNC1, PLA2G15, PLA2G4A, PLBD2, PLCL1,
PLEC, PLEKHA1, PLEKHA5, PLPPR4, PLXNA1, PLXNA2, PODXL, POLA2, POLR2G, POM121C, PON2, PPM1E, PPP1CB, PPP1R9A, PPP2R5E, PPP3CA, PPT1, PRDX1, PRICKLE2, PRKAR1B, PRKCB, PRKCZ, PRPF19, PRPF4, PRRC2A,
PRRC2B, PRRG3, PSMA7, PSMB4, PSMC5, PSMD14, PSMG1, PSTPIP2, PTEN, PTGR3, PTPDC1, PTPN21, PTPN9, PTPRK, PTPRM, PTPRT, PTPRZ1, PWP1, PYROXD2, QARS1, QSER1, R3HDM1, RAB10, RAB11B, RAB11FIP1,
RAB18, RAB2A, RAD50, RALBP1, RALGAPA2, RALGAPB, RALGDS, RALGPS2, RANBP10, RANBP2, RANBP6, RAP1A, RAPGEF6, RASGRF2, RASGRP1, RBBP6, RBM10, RBM12, RBM15B, RBM25, RBM27, RBMXL1, RBPMS2, RBSN, RBX1,
RCC2, RECQL4, REEP1, RELN, REV1, RFTN1, RFX3, RFX7, RGS16, RIC8B, RIOX2, RLF, RLIM, RNF121, RNF139, RNF157, RNF216, RNPEPL1, ROBO2, RPL18A, RPN2, RPS6KB1, RRP12, RSBN1, RSF1,
RSL1D1, RTF1, RTN3, RTTN, RUFY3, RUSC2, S100A4, SAE1, SAV1, SBNO1, SCAMP2, SCAP, SCARB2, SCRG1, SDC4, SEC11A, SEC61A1, SEC63, SEH1L, SEL1L, SEMA4C, SEMA6A, SEPTIN2, SERF2, SEZ6,
SEZ6L, SEZ6L2, SH3D19, SH3GLB2, SH3KBP1, SHPRH, SIRPA, SLC12A2, SLC12A5, SLC16A7, SLC1A1, SLC1A2, SLC1A3, SLC1A5, SLC25A16, SLC25A45, SLC30A5, SLC49A4, SLC5A3, SLC9A3, SLIT2, SLITRK2, SMARCA4, SMC5, SMG1,
SMURF2, SNAI2, SNAP91, SNAPC3, SND1, SNU13, SNW1, SNX17, SNX30, SOBP, SOCS5, SORBS2, SOX11, SOX12, SPAG9, SPART, SPATA13, SPATA7, SPCS2, SPPL3, SPRTN, SPRYD3, SPTBN1, SRGAP3, SRRM3,
SSB, SSH2, SSH3, SSR2, ST6GALNAC6-1, ST8SIA3, STAM2, STARD3, STAT1, STC1, STEAP3, STEEP1, STIL, STMN2, STON2, STX5, STXBP5L, SUN1, SUSD6, SVEP1, SVIL, SYNCRIP, SYNJ1, SYNPO2, SYP,
SYTL5, TADA2A, TAF4, TAX1BP1, TBC1D25, TBC1D4, TBCE, TBL1X, TBPL1, TCF12, TCF7L1, TDRD7, TEAD2, TECPR1, TEX10, THBS1, TIAM1, TIPARP, TJP1, TLCD3B, TLE3, TLN1, TM9SF2, TM9SF3, TMBIM1,
TMBIM4, TMCC1, TMED8, TMEM106B, TMEM138, TMEM163, TMEM170B, TMEM25, TMEM63A, TMEM65, TMEM87B, TMEM8B, TNFSF15, TNKS2, TNS4, TOM1, TOMM20, TPP1, TPRA1, TRA2B, TRAPPC10, TRAPPC14, TRAPPC8, TRERF1, TRHDE,
TRIB1, TRIM23, TRIM33, TRIP10, TRIP12, TRIP6, TRPC4AP, TRPM7, TSC22D2, TSPAN13, TTBK2, TTC7B, TTF2, TTN, TUBGCP4, TXNRD1, U2SURP, UBA5, UBASH3B, UBE2G2, UBE2K, UBE2O, UBE2Z, UBE3A, UBE3C,
UBFD1, UBP1, UBR3, UBR4, UBR5, UNC5A, UNC5C, UNC5D, UNC80, UQCRQ, URB1, USP2, USP25, USP53, USP8, UTP15, UTP20, UTRN, VANGL1, VAT1, VCP, VDAC3, VPS13A, VRK3, WARS1,
WDCP, WDR18, WDR45, WDR46, WDR7, WDR76, WDSUB1, WWC1, WWC3, XPO5, XPO7, XRCC5, YLPM1, YPEL1, YPEL5, YTHDC2, YY1, ZBTB1, ZBTB18, ZBTB43, ZBTB46, ZCCHC17, ZCCHC3, ZCCHC7, ZDHHC5,
ZDHHC6, ZFC3H1, ZFR, ZFYVE16, ZFYVE9, ZIC5, ZMYM3, ZNF207, ZNF32, ZNF407, ZNF619, ZSCAN29, ZSWIM6, ZZZ3

Targets supported by HITS-CLIP, Luciferase Reporter Assay (1):
BIRC5

Targets supported by HITS-CLIP, PAR-CLIP (177):
GYS1, SERBP1, ATP6V1E1, TRIM28, NSD1, PALM2AKAP2, TM2D3, NFATC3, TNPO3, ADGRE5, HMGB3, FOXP1, ZNF148, MKNK1, BTBD7, ATP1A1, GLCCI1, ARHGAP5, NACC1, ADGRG1, EIF4G1, FN1, MYLIP, MDH2, AP3D1,
STRN3, POGZ, OXR1, MBNL1, YWHAZ, PRDX3, PERP, NPTN, FNDC3A, SIPA1L3, PIM1, LASP1, VPS18, QKI, WNK1, WDR59, NUCKS1, KMT2A, CCDC71L, SF3B1, ANKRD11, TBCEL, SCFD2, AGO2, PCNX1,
EPC2, ABL2, SUPT16H, AARS1, ANPEP, KAT6A, IREB2, METAP2, ITGB4, TULP4, PROSER1, KIF11, LCOR, SNX2, DDX23, MGA, SAP130, ALDH18A1, COX8A, EFR3A, HNRNPLL, RNF26, EP400, KLHDC3, SRCAP,
APPL1, PRPS2, TKT, UBE2E1, SLC71A1, KCMF1, ZNF142, YWHAE, TATDN2, PTPN12, FKBP1C, NUP62, PTPN14, UBA1, NCAPD2, H4C4, RNF10, PUM2, AP2B1, NFIC, ELK3, DDI2, AMOTL2, H4C3, OAZ2,
APLP2, EIF4G2, ELK4, NCOA6, PLXNA4, CACUL1, DMD, HUWE1, PHLPP2, MDH1, ACVR2A, ZDHHC7, RIC1, PKNOX1, SMARCA2, BPTF, CREB1, NR3C1, SSR4, RREB1, ANLN, COPA, MTPN, RAB8B, NCOA3,
GFOD1, CAPZA1, ZNF618, EIF1, ZC3H15, ZFAND3, PRSS8, EDC3, KCTD12, TENT2, RICTOR, CAMSAP2, STIM1, TANC2, EMSY, KDM5A, ERGIC3, SLC2A3, RPS6KA4, UNKL, LRPPRC, MMGT1, FOXK2, CALM2, BTBD1,
MED14, SPRED1, OSBPL8, DDOST, RAC1, SIX4, FLNA, FBXO33, FNDC3B, HIPK2, REV3L, CCT6A, COX15, STAU2, UBE2V2, ESYT1, ETNK1, ANKIB1, PSAT1, HECTD1, ATP2A2, PTN, INSR, UBAP2L, TMEM259,
TBL1XR1, HSPA9

Targets supported by HITS-CLIP, PAR-CLIP, qCLASH (1):
- ZFP36 (ZFP36 zinc finger CCCH-type)

Targets supported by Luciferase Reporter Assay (1):
- MTDH (metadherin)

Targets supported by PAR-CLIP (386):
ABT1, ACTG1, ACTL6A, ADAM15, ADAM8, ADAR, ADCK2, AFF1, AIFM2, AK2, AKT1, AMBRA1, ANGEL1, ANKRD13D, ANKS1A, ANP32E, ARCN1, ARHGEF11, ARHGEF2, ARID2, ARL2BP, ARL5A, ARPP19, ATG9A, ATP1B1,
ATP5F1A, ATP5PO, AUP1, B3GNT2, B4GALNT1, B4GALT1, B4GALT5, BACE2, BAG4, BAZ2A, BHLHE40, BICD2, BNIP2, BTG3, CALM1, CAMTA2, CANT1, CBLL1, CCAR2, CCDC66, CCDC85C, CCDC88C, CCNB1, CCR5, CCT3,
CD81, CDC42BPG, CDC73, CDK2, CEBPZ, CHD1, CHD6, CHD7, CHD8, CHEK2, CHUK, CLDN12, CLDN7, CNNM3, COPS7A, COX7A2L, CPEB2, CPS1, CRTAP, CSNK1A1, CSTF1, CTNND1, CXCR4, CYSTM1, DBF4,
DCBLD1, DCBLD2, DDX17, DEMA1, DGAT2, DIMT1, DLG5, DLGAP4, DNAJB6, DPF3, DUSP1, DUSP7, E2F3, EBP, ECHDC1, EEF1E1, EIF3B, EIF3H, ENSG00000255730, ENSG00000260272, ENSG00000270299, ERO1A, FAF2, FAM168B, FAM222A,
FBN1, FBN2, FBXL3, FBXL6, FBXO22, FDFT1, FDX1, FERRY3, FIGNL1, FIP1L1, FLYWCH1, FOXK1, FOXRED2, FSIP2, FYCO1, G6PD, GANAB, GAPDH, GBA1, GCC1, GDI1, GET1, GFPT1, GNG12, GNS,
GPR108, GSPT1, GSR, GTF3C4, GXYLT1, HBS1L, HDLBP, HIC2, HIST2H2AA3, HMGCS1, HNRNPH1, HOMER3, HOOK3, HR, HSPA5, IER3, IFRD1, IGF2BP2, IL17RA, IL1B, IMP4, IMPDH1, ING5, ISOC2, ITGA3,
ITPR3, IVNS1ABP, KAZALD1, KCTD10, KDM3B, KDM5B, KIAA1217, KIF18B, KLF5, KMT2D, KMT2E, KMT5C, KPNA3, LAMA5, LAMB2, LAMP2, LARP4, LCMT2, LIMK1, LINC03040, LMBRD1, LMNA, LMNB1, LMNB2, LPIN1,
LRIG2, LUZP1, MAP1LC3B, MAP3K5, MAP4, MAP4K3, MAP7D1, MAPK1, MAPK1IP1L, MARCHF8, MAST2, MAVS, MBTPS2, MCM7, MEPCE, MET, MIB1, MITF, MPZL1, MRPS26, MRTFB, MSANTD7, MSH2, MT-ND1, MT-ND5,
MTMR9, MYB, MYCBP, MYLK3, MYO15B, MYO18A, MYO9B, MYRF, N4BP2, NAA50, NAB1, NARS2, NAT10, NCAPH2, NEB, NEDD4, NEDD4L, NEMP1, NET1, NF2, NFE2L3, NFIB, NHSL1, NOLC1, NRBP1,
NRCAM, NUP160, NUP210, NUP35, ODC1, PAFAH1B1, PAPOLA, PCDH10, PEX19, PGAP1, PHLDA3, PIEZO1, PIK3C2B, PIKFYVE, PIN1, PLEKHB2, POLR2A, POLR2E, PPIF, PPP1CC, PPP1R12A, PPP1R15B, PPP1R2, PPP2CB, PRDM2,
PRKD2, PRKDC, PRMT6, PRNP, PRXL2B, PSAP, PTPRF, PTTG1IP, PUF60, PWWP2B, PXDC1, PXDN, R3HDM2, RAB11A, RAD9A, RALY, RANGAP1, RARA, RASSF3, RAVER1, RBM38, RBM46, RBM7, RBPJ, RMDN3,
RNASEH2A, RNF114, RNF2, RNF213, RNF24, RNF38, RPL10L, RPL3L, RPL6, RPS28, RPS6, RRBP1, RTN4RL2, RXRB, SAMTOR, SCARA3, SEC24C, SELENON, SENP3, SENP5, SERPINB5, SETD1A, SETDB1, SF3B3, SFT2D2,
SLC25A25, SLC25A33, SLC25A38, SLC25A44, SLC2A14, SLC37A4, SLC39A6, SLC6A6, SLC6A9, SLC7A6OS, SMARCB1, SMG7, SNRNP200, SNX24, SOX13, SOX4, SRC, SRSF7, SSBP1, ST14, ST3GAL4, SULF2, SUPT20H, SYMPK, SYS1,
SYT4, TAB2, TAF3, TAOK1, TBC1D14, TCF20, THAP5, TMBIM6, TMED10, TMED5, TMED9, TMEM126A, TMEM132A, TMEM14A, TMEM54, TMEM9, TMPPE, TNFRSF1A, TOMM40L, TOMM70, TOR1AIP1, TPT1, TPX2, TRAPPC1, TSC1,
TXNDC11, TYROBP, U2AF2, UBA52, UBE2D3, UBE2L3, UBE2R2, UBQLN4, UPF2, USP24, USP36, USP37, USP38, USPL1, VEZF1, VEZT, WASHC3, WTAP, WWP2, XAB2, YARS1, YOD1, YTHDF1, YY1AP1, ZDHHC8,
ZMIZ1, ZNF569, ZNF592, ZNF639, ZNF664, ZNF678, ZNF687, ZNF704, ZNF710, ZNF776, ZP3

Targets supported by Western Blot, qPCR (1):
MYCN

Targets supported by qPCR (4):
BGLAP COL1A1 RUNX2 SP7
